# Adult Pre-B Acute Lymphoblastic Leukemia

Organism: Homo sapiens
Source: Harmonizome dataset DisGeNET Gene-Disease Associations
Set type: disease
Association: gene-disease associations curated from genetic association studies
Measurement: genetic association by data aggregation from genome-wide association and other genetic association studies

Genes (42):
ABL1 AFF1 AKT1 ANPEP BCL2 BTK CD19 CD22 CD33 CD6 CDKN2A CDKN2B DCLRE1C ENG EPS15 ETV5 ETV6 EVPL FBLIM1 FLT3 FMN2 GOPC IL15 IL1A IL1B
IL7 KMT2A MME NR3C1 NUCLEOLIN PAX5 PAX8 PBX1 PDLIM5 PIK3CD PTEN RUNX1 TAF15 TCF3 TP53 ZAP70 ZNF384

Link: https://www.disgenet.org/browser/0/1/0/C3896961
